# L-type voltage-gated calcium channel complex (GO:1990454)

Organism: Mus musculus
Source: miEAA, GO Annotations indirect mature

microRNAs (10):
mmu-miR-223-3p mmu-miR-669f-3p mmu-miR-410-3p mmu-miR-15a-5p mmu-miR-344d-3p mmu-miR-17-5p mmu-miR-301b-3p mmu-miR-153-3p mmu-miR-30e-5p mmu-miR-344e-3p
